5-oxoprolinase (ATP-hydrolyzing) activity
Canis lupus familiaris, Gene Ontology annotations

Catalysis of the reaction: 5-oxo-L-proline + ATP + 2 H2O = L-glutamate + ADP + 2 H+ + phosphate.

Identifier: GO:0017168
Parent terms: is a hydrolase activity, acting on carbon-nitrogen (but not peptide) bonds, in cyclic amides
Aspect: molecular function
Evidence codes: IBA biological aspect of ancestor; IEA electronic annotation

Genes annotated directly (1):
- OPLAH (5-oxoprolinase, ATP-hydrolysing): enables, IBA; IEA
